Organism: Danio rerio
Source: Gene Ontology annotations
Aspect: molecular function
Evidence codes: IBA biological aspect of ancestor; IEA electronic annotation

Genes annotated directly (1):
- hddc3 (HD domain containing 3): enables, IEA; IBA

GO term: guanosine-3',5'-bis(diphosphate) 3'-diphosphatase activity
Catalysis of the reaction: guanosine 3',5'-bis(diphosphate) + H2O = diphosphate + GDP + H+.
Identifier: GO:0008893
Synonyms: guanosine-3',5'-bis(diphosphate) 3'-diphosphohydrolase activity; guanosine-3',5'-bis(diphosphate) 3'-pyrophosphohydrolase activity
Parent terms: is a diphosphoric monoester hydrolase activity
